phaeohyphomycosis
Homo sapiens, Harmonizome dataset DISEASES Text-mining Gene-Disease Association Evidence Scores

A primary systemic mycosis located_in subcutaneous tissues, located_in brain, located_in sinuses, located_in lungs, or located_in peritoneal cavity, has_material_basis_in Exophiala dermatitidis, has_material_basis_in Phialophora, has_material_basis_in Bipolaris hawaiiensis, has_material_basis_in Exserohilum, has_material_basis_in Cladophialophora bantiana, has_material_basis_in Phaeoannellomyces, has_material_basis_in Aureobasidium, has_material_basis_in Cladosporium cladosporoides, has_material_basis_in Alternaria or has_material_basis_in Rhinocladiella mackenziei and results_in_formation_of subcutaneous abscesses arising at the site of minor trauma, and occur in both immunosuppressed and immunocompetent individuals. (Human Disease Ontology, DOID_14049)

Set type: disease
Association: gene-disease associations from automated text-mining of biomedical literature
Measurement: association by text-mining

Genes (16):
OXSM, RCE1, B4GALNT2, CARD9, CBS, CSN1S1, TIA1, FLNA, MMD, ACTB, CALM3, CALM2, CALM1, LYZ, IL10, CD68
